Organism: Homo sapiens
Source: Enrichr library DepMap CRISPR GeneDependency CellLines 2023
Set type: genes whose CRISPR knockout reduces the fitness of a cancer cell line
Resource: https://depmap.org/

Genes (357):
RPRD1B, EXOC2, SNAP29, USE1, H1-2, ATP5MC2, DROSHA, RGP1, PRCC, RELA, CENPO, MCMBP, CENPP, VPS52, PFAS, IMMT, VPS16, CERS2, HSBP1, IGLON5, UFM1, GLMN, HEATR3, PAX8, EMC4,
INTS4, POLE3, UBA5, VPS54, TAPT1, UNC50, CCDC12, GART, ZMYND8, WDR73, METTL15, CAMLG, COG6, COASY, WRN, THAP7, SLC3A2, GMNN, WDR48, RFC1, KLHDC8A, NSMCE4A, SCYL1, MICOS10, INS,
TIGD1, GOLGA8R, CUL2, ZFAND5, SNRPD3, COIL, AK2, RABL2A, KRTAP5-3, BRAP, RBSN, ZNF285, C1D, ATIC, PNKP, ARHGAP11A, RAB6A, POLR1G, WDR36, UMPS, CCDC137, TUBD1, ERCC6L, PIGH, COG5,
SLC35A2, ANAPC13, RTTN, YEATS2, WDR26, ATG2A, VCF2, CDC50A, CFDP1, PIGY, HUS1, OR4D9, VCL, SMS, PRDM10, TRIM61, SMARCAL1, ITGB5, PARD3, IER3IP1, KRTAP10-9, TAFAZZIN, DPM2, CENPF, NSMCE1,
TSC2, RPL22L1, TMEM276, UXS1, NME2, DSCC1, UBC, CRIPT, DUXA, LAGE3, GEN1, RPS2, INTS14, RPP25L, BRCA1, UQCR11, SNRNP48, EIF3L, EAF1, OR7G2, ZFX, H2AC8, EP300, UAP1, RPL13A,
E2F3, OST4, RFK, HSF1, DHODH, TSC1, SMIM3, ZNF593, DICER1, TMEM167A, ADRM1, SETD2, EXOC8, GCSH, ZFP36L1, TFAP4, DRAP1, DLST, PIAS1, KRTAP4-3, RPS10, PPM1G, MPI, RPL6, BARD1,
C18ORF21, H2AC7, MT1HL1, DPH2, KPNA2, PRPF39, PRDX1, PGM3, CDK6, CDH2, PTK2, LCE1F, CSH2, WDR70, ORC3, MTHFD1, LRRC37A2, SINHCAF, ICE2, NCKAP1, PRAMEF18, DAZAP1, NSMCE2, SUZ12, TEDC1,
NFYA, MT2A, CKS2, KIF18B, MKRN1, MUS81, PPM1D, ALG10B, KRTAP21-1, CA5A, SPATA31A7, TRIP13, POLE4, LLPH, POT1, RNF40, SLC39A10, NACA2, IDH3A, TSEN34, MDC1, ATP5PF, PCM1, PARP1, YWHAZ,
YIPF5, HNRNPA1, EGFR, SCNM1, CRB3, APEX2, PDPR, CWC25, PSME3, STAMBP, RPL15, LCE2C, UBE2H, CAD, ARHGEF5, MYSM1, SPRR1B, HNRNPA1L2, SLC1A5, TMX2, CEP85, TADA2A, CEP295, ARF1, WWTR1,
RRN3, MBTD1, AHCYL1, C17orf58, KRTAP17-1, VPS53, OR10A4, SSBP3, TP53BP2, HAPSTR1, LSM14A, PLEKHM1, ATP5PO, DAXX, MBTPS2, DNAJA1, SLC7A5, CHTF8, RNASEK, SLC25A38, TSC22D2, NUP35, PTAR1, GOLGA6B, RPL7L1,
OR4C46, MDM4, RHOA, SPTSSA, FRG2C, OR4K1, UBE2S, PEF1, TEFM, MDM2, SCRT1, NPM1, MRE11, MT1X, WAC, RPL23A, STK11, RAB7A, EIF5B, BET1, COG4, DPH1, PKN2, LENG1, C9orf78,
H4C1, ITGAV, RPSA, ZNF658, MED19, ELMO2, CACYBP, VTI1B, XRCC2, CBX1, ADH5, NKAPD1, TRAPPC2L, ARHGEF7, HNF1B, ZNF622, KMT2D, CHTF18, USP1, MXRA7, UGP2, RPL35A, GOLT1B, IMPDH2, PDCD5,
CIP2A, RPL36A, GET1, AKIRIN1, RANBP1, PRRC2C, VEZF1, PPP2R2A, COG7, LRRC37A3, SRRM2, CNIH4, CEPT1, TOR2A, UFC1, EEF1A1, ANKRD49, TUBE1, CYB561D2, FBXL6, ATMIN, BRD2, TPRKB, GOLGA6D, RRP36,
DDA1, ATP5MG, BTBD7, CXADR, PARD6B, ADSS2, BRAT1, SUMO2, TUBB4B, UQCC3, CLCC1, NFATC2IP, RASA4, HNF4G, IPPK, MARK2, TMSB10, PXN, RPL21, GET4, ARPC2, KRT33A, PRKCI, DSTN, FERMT2,
OR2M3, PTBP1, TAF1D, PRR7, MED23, KRT8, KIF2C

Set: 769-P
